# GOBP_NEURON_PROJECTION_GUIDANCE

Organism: Homo sapiens
Source: MSigDB 2026.2.Hs, GO biological process

neuron projection guidance

Members (185):
ADAM17, ALCAM, ANOS1, APP, ARHGAP35, ARHGEF25, ARHGEF40, ARK2C, ATOH7, BDNF, BMPR2, BOC, BSG, CDK5R1, CDK5R2, CELSR3, CHN1, CNTN1, CNTN2, CNTN4, CNTN5, CNTN6, CSF1R, CXCL12, CYFIP1,
CYFIP2, DAG1, DCC, DPYSL5, DRAXIN, DSCAM, DSCAML1, ECE1, EDN1, EDN3, EDNRA, EFNA1, EFNA2, EFNA3, EFNA4, EFNA5, EFNB1, EFNB2, EFNB3, EMB, ENAH, EPHA10, EPHA3, EPHA4, EPHA5,
EPHA6, EPHA7, EPHA8, EPHB1, EPHB2, EPHB3, EPHB6, EVL, FEZ1, FEZ2, FGF8, FLRT3, FYN, FZD3, GAP43, GDNF, GFRA3, GLI2, HMCN2, IGSF9, KALRN, KIAA1755, KIF21A, KIF5C, KLF7,
L1CAM, LGI1, LGR6, LHX1, LHX9, LMO4, LYPLA2, MEGF8, MYCBP2, MYOT, MYPN, NCAM1, NECTIN1, NELL2, NEO1, NEXN, NFASC, NFIB, NOTCH1, NOTCH2, NOTCH3, NOVA2, NPTN, NRCAM, NRP1,
NRP2, NRXN1, NRXN3, NTN1, NTN3, NTN4, NTRK1, OPHN1, OTX2, PALLD, PGRMC1, PLA2G10, PLEKHG4, PLEKHG4B, PLXNA1, PLXNA3, PLXNA4, POU4F2, PPP1R8, PRKCQ, PTCH1, PTK2, PTK7, PTPRH, PTPRJ,
PTPRM, PTPRO, RAC1, RAC3, RELN, RET, RIC1, ROBO1, ROBO2, ROBO3, ROBO4, RPS6KA5, RYK, SCN1B, SEMA3A, SEMA3B, SEMA3C, SEMA3D, SEMA3E, SEMA3F, SEMA3G, SEMA4A, SEMA4B, SEMA4C, SEMA4D,
SEMA4F, SEMA4G, SEMA5A, SEMA5B, SEMA6A, SEMA6B, SEMA6C, SEMA6D, SEMA7A, SHH, SIAH1, SLIT1, SLIT2, SLIT3, SMO, SOS1, TENM1, TENM2, TENM3, TENM4, TNR, TRIO, TUBB2B, TUBB3, UNC5A,
UNC5B, UNC5C, UNC5D, USP33, VANGL2, VASP, VEGFA, WNT5A, WNT7B, YTHDF1

Exact source: GO:0097485
